Relations of Homo sapiens GAPDHP1 in curated interaction databases, through Pathway Commons

GAPDHP1 interacts with AGO2 (BioGRID) [PMID 29955039].